# copii vesicle coat

Organism: Homo sapiens
Source: Harmonizome dataset COMPARTMENTS Text-mining Protein Localization Evidence Scores
Set type: cellular component
Association: protein-cellular component associations from automated text-mining of biomedical literature
Measurement: association by text-mining

One of two multimeric complexes that forms a membrane vesicle coat. COPII is best characterized in S. cerevisiae, where the subunits are called Sar1p, Sec13p, Sec31p, Sec23p, and Sec24p. Vesicles with COPII coats are found associated with endoplasmic reticulum (ER) membranes at steady state. (Gene Ontology, GO_0030127)

Genes (16):
SEC13, SEC31B, SEC24B, SEC24A, NUP107, SEC31A, SEH1L, SEC24C, NUP85, SEC24D, PREB, ACE, HLA-DMA, CD59, ARF1, RHO
